Organism: Drosophila melanogaster
Source: Gene Ontology annotations
Aspect: biological process
Evidence codes: ISS sequence or structural similarity

Genes annotated directly (3):
- CG5065 (uncharacterized protein): involved in, ISS
- CG8303 (uncharacterized protein): involved in, ISS
- CG8306 (uncharacterized protein): involved in, ISS

GO term: wax biosynthetic process
The chemical reactions and pathways resulting in the formation of wax, which includes C16 and C18 fatty acids.
Identifier: GO:0010025
Synonyms: wax anabolism; wax biosynthesis; wax formation; wax synthesis
Parent terms: is a wax metabolic process; is a fatty acid derivative biosynthetic process
